Organism: Saccharomyces cerevisiae S288C
Source: Alliance of Genome Resources disease annotations
Evidence codes: IEA electronic annotation

Associated genes (1):
- YLR001C (uncharacterized protein): implicated via orthology, IEA based on TGFBI (Hsa)

Disease: granular corneal dystrophy 2
An corneal granular dystrophy that is characterized by recurrent erosions and stellate or thorn-like opacification located in the cornea, hyaline and amyloid deposits in the stroma, and progressive vision loss later in life, and has material basis in autosomal dominant inheritance of mutation of transforming growth factor beta-induced gene on chromosome 5q31.1, which encodes keratoepithelin. Abnormalities lead to increased hyaline and amyloid protein deposition and disruption of the corneal surface.
Identifier: DOID:0060444
Synonyms: ACD; Avellino corneal dystrophy; CDA; CGD2; combined granular-lattice corneal dystrophies; combined granular-lattice corneal dystrophy
Parent terms: is a granular corneal dystrophy
